# Acrodermatitis enteropathica

Organism: Homo sapiens
Source: DisGeNET, all sources
Class: Disease or Syndrome

Score 0.3 or more (1):
SLC39A4

Score below 0.1, mostly text-mined (7):
- TEX11 (testis expressed 11)
- SLC30A4 (solute carrier family 30 member 4)
- PLIN2 (perilipin 2)
- ALB (albumin)
- DAPK3 (death associated protein kinase 3)
- ZNF292 (zinc finger protein 292)
- ZGPAT (zinc finger CCCH-type and G-patch domain containing)

UMLS: C0221036
